Organism: Caenorhabditis elegans
Source: Gene Ontology annotations
Aspect: biological process
Evidence codes: IBA biological aspect of ancestor

Genes annotated directly (1):
- ZK1248.15 (WW domain-containing protein): involved in, IBA

GO term: nuclear mRNA surveillance of mRNP export
The set of processes involved in identifying and degrading incorrectly formed or aberrant nuclear mRNPs docked at the nuclear pore complex prior to export to the cytoplasm.
Identifier: GO:0071032
Synonyms: nuclear mRNA catabolic process of mRNAs in aberrant mRNPs; nuclear mRNA quality control of mRNAs in aberrant mRNPs
Parent terms: is a nuclear mRNA surveillance
